Organism: Schizosaccharomyces pombe
Source: PomBase single-locus phenotype annotations

Genes whose perturbation gives this phenotype (9):
- atf1 (Atf-CREB family transcription factor Atf1): atf1delta (deletion, transcript expression level) PMID:15164362; atf1delta (deletion, transcript expression level) PMID:16603158; atf1delta (deletion, transcript expression level) PMID:8824588
- wis1 (mitogen-activated protein kinase kinase Wis1): wis1-K349R (amino_acid_mutation, Overexpression, transcript expression level) PMID:9718372; wis1delta (deletion, transcript expression level) PMID:11350071; wis1-AAA (amino_acid_mutation, Overexpression, transcript expression level) PMID:9718372
- mcs4 (response regulator Mcs4): mcs4delta (deletion, transcript expression level) PMID:9136929
- wis4 (MAP kinase kinase kinase Wis4): wis4delta (deletion, transcript expression level) PMID:9136929; wis4delta (deletion, transcript expression level) PMID:9450957
- hsf1 (DNA-binding transcription factor Hsf1): hsf1delta476-609 (partial_amino_acid_deletion, Not assayed or wild type, transcript expression level) PMID:10071222
- win1 (MAP kinase kinase kinase Win1): win1-1 (unknown, Not assayed or wild type, transcript expression level) PMID:9450957
- pcr1 (DNA-binding transcription factor Pcr1): pcr1delta (deletion, transcript expression level) PMID:15164362
- ntp1 (alpha,alpha-trehalase Ntp1): ntp1-CRE-like-promoter (fusion_or_chimera, Not assayed or wild type, transcript expression level) PMID:15164362; ntp1-MVP14 (fusion_or_chimera, Not assayed or wild type, transcript expression level) PMID:15164362; ntp1-MVP5 (fusion_or_chimera, Not assayed or wild type, transcript expression level) PMID:15164362; 1 more
- sty1 (mitogen-activated protein kinase Sty1): sty1delta (deletion, transcript expression level) PMID:11350071; sty1delta (deletion, transcript expression level) PMID:15164362; sty1delta (deletion, transcript expression level) PMID:16141205; 4 more

Phenotype: decreased RNA level during cellular response to heat
A cell phenotype observed in the vegetative growth phase of the life cycle in which the amount of RNA measured in a cell during a cellular response to heat is lower than normal. Total RNA or a specific RNA may be affected.
Identifier: FYPO:0002287
Synonyms: decreased RNA level during cellular response to heat during vegetative growth; decreased transcript level during cellular response to heat; reduced RNA level during cellular response to heat
Parent terms: is a decreased RNA level during vegetative growth
